Organism: Mus musculus
Source: Enrichr library Allen Brain Atlas
Set type: genes expressed above or below the brain average in a brain structure
Resource: http://www.brain-map.org/

Up-regulated or higher (301):
Abca1, Abhd16b, Abo, Acsl4, Acy1, Adam30, Adcy9, Adora1, Ak4, Akap14, Ankmy1, Antxrl, Anxa10, Ap1s3, Arhgef26, Arpc5, As3mt, Ascc2, Atm, Batf3, Bcorl1, Blnk, Bmper, Boll, Borcs5,
C10ORF128, C11ORF88, C15ORF27, C18ORF8, C19ORF52, C1ORF123, C1ORF192, C1ORF194, C2cd2, C2ORF50, C3ORF18, C9ORF135, Camk1d, Card9, Casz1, Ccdc157, Ccdc82, Cd38, Cd82, Cd93, Cdc14b, Cdh24, Cdk1, Cecr2, Cfap70,
Cfi, Chchd5, CHST6, Ckap2, Cldnd2, Cog4, Col22a1, Coq8a, Cpa3, Cpne4, Crabp1, Crls1, Crppa, Csf3r, Csrp1, Ctrc, CXORF65, Cyb5r4, Cyp11a1, Dcaf4, Dcstamp, Ddr2, Ddx25, Dgka, Dio2,
Dlat, Dnm2, Dppa5a, Dtwd1, Dtx3l, Dytn, Ercc3, Ezr, Fcamr, Fgf13, Fgf20, Fgfr1op2, Fign, Fkbp10, Foxa2, Foxn2, Fpr2, Frzb, Fzd4, Gal3st1, Galnt6, Gnpnat1, Gpr50, Gpsm3, Gpx1,
Guca2a, Gzma, Hao2, Herc6, Higd1c, Hoxc9, Htr7, Iah1, Id1, Ifi35, Igfals, Il16, Il17re, Il27ra, Il2ra, Il7r, Ing1, Iqch, Irf2, Irf6, Itih2, Kbtbd2, Kcnj13, Kcnq2, Kcns3,
Rbp2, Kiss1, Kpna3, Tgs1, Lmo7, Lnx1, Lrrc38, Lrrcc1, Lss, Mageb18, Mageb5, Magee2, Magohb, Mast4, Mbnl3, Mcat, Mdp1, Mecom, Mgat4a, Mindy3, Mmrn1, Mob3a, Morc3, Mrpl1, Mrps11,
Mrps24, Msn, Mtrr, Mvd, Ncapg, Nrf1, Nkapl, Nkpd1, Npat, Npc2, Npy2r, Nrp1, Nudt17, Olfml1, Olig1, Omd, Or2t1, Or51f2, OR5J2, Or6n1, OR7C2, Or8d4, OR8H1, Or9a2, Orc6,
Os9, Osr2, Otulinl, P2rx1, P2rx7, Pax6, Pcsk4, Pef1, Pex6, Pfkfb2, Pheta2, Pkdrej, Pkhd1l1, Pkp2, Plb1, Plcb2, Plch1, Pon2, Ppp1r7, Ppp2r3a, Prss35, Pstpip2, Ptpn11, Ptprg, Pyroxd2,
Rabgap1l, Ramac, Rap1b, Rapgef6, Rasgrp4, Raver1, Raver2, Rbpjl, Rdh10, Rerg, Ripk2, Ripply2, Rnf168, Rrs1, Rtp2, Scin, Seh1l, Sema6a, SERHL2, Serpinb2, Sfswap, Sh3bp5, Shisal2b, Siglecl1, Siral2,
Slamf1, Slc10a3, Slc12a2, Slc13a3, Slc14a2, Slc23a1, Slc30a7, Slc44a5, Slc6a20b, Smad6, Sntg2, Snx2, Sostdc1, Sox10, Spata4, Sra1, St6gal1, Surf6, Syce2, Tab2, Taf12, Tanc1, TAS2R4, Tcn2, Tecta,
Tekt3, Telo2, Thg1l, Thpo, Thsd4, Thyn1, Tll2, TMEM110-MUSTN1, Tmem229a, Tmem245, Tmem9b, Tmprss3, Tnfaip8l3, Tnfrsf25, Tnnt1, Tnnt2, Tprg1, Traip, Trim33, Trim42, Trp73, Tsga13, Tspan2, Ttc36, Ucn3,
Ugt3a1, Uhrf2, Ulbp1, Ush2a, Usp54, Utp25, Vangl1, Vcl, Vps54, Vsx1, Wdr36, Wdr72, Wdr86, Wfdc2, Wnt3, Wrn, Ywhaq, Zbtb20, Zdhhc5, Zfc3h1, Zfp830, Zfp92, ZNF438, ZNF616, Zp3,
Zxdc

Down-regulated or lower (300):
Grp Acrbp Actbl2 Adam11 Adcyap1 Agbl2 Akr1b10 Angptl3 Aplf Apoa5 Arhgef10l Arpc2 Arvcf Asb15 Asb4 Atoh1 Avpr1a B4galnt2 Bank1 Bbox1 Bbs5 Bcl6b Bex3 Bmp10 Bpi
Brca1 Bsdc1 C10ORF32 C11ORF73 C16ORF72 C20ORF194 C3ORF58 C3ORF67 C9ORF171 C9ORF40 Cabp4 Cacng4 Calb1 Calcr Capsl Casp3 Catsper3 Ccdc116 Ccdc15 Ccdc180 Ccne2 Cd180 Cd300ld Cd300lg Cd80
Cdc50b Cdk15 Cdkn1a Cetn3 Chaf1b Cimap1c Cimip2b Cldn12 Clec10a Clec1a Col4a3 Cpne3 Cpsf2 Cryba2 Cst7 Cxcl3 Cyb5d1 Cyp1a1 Dach1 Dact2 Dcp1b Ddit4l Dgki Dkk4 Dll4
Dnaaf11 Dnaaf5 Dnase1l3 Dppa4 Dpysl5 Drc3 Dtx1 Dusp7 Edn2 Elf3 Elmod2 Epo Epyc Eras ERVFRD-1 Esyt3 F2rl2 Fam76a Fastkd5 Fbxl7 Fgf23 Fig4 Foxf2 Ftcd Fyb1
Fzd6 Gal Galnt12 Garnl3 Gbx1 Gdf3 Gdpd3 Ggcx Gja8 Glis1 Gmnn Gng4 Gngt2 Got1l1 Gpr149 Gpx5 Grem1 Grhl2 Grm2 Gtse1 H13 Hck Hcn3 Helt Herc4
Hes7 Hmbs Hmgb4 Hmgxb4 Hmmr Hoxa3 Hoxb6 Hoxc11 Hoxc6 Hspa13 Il17rc Impdh1 Insl6 Invs Irx3 Isg15 Jkamp Kash5 Kcnh5 Kctd8 Kdelr2 Kif2c Klf7 Klhl1 Klhl10
Klhl14 Kmo Krt26 Krt75 Lair1 Lamp3 Letm2 Lgr5 Lgsn Limk1 Lin28b LOC100505478 Lrrtm2 Lsm10 Lsm5 Ltbr Mapk12 Mapk3 Mat1a Meox2 Mia2 Mmp3 Mmp7 Mrpl19 Pip
Mvk Myh7 Myo10 Myo15a Myot Nme5 Nog Myc Nrip2 Nsun3 Nt5dc1 Nudcd2 Nudt16 Nxph4 Or51b6 Otx1 Pacc1 Pah Pak2 Pak4 Patl1 Patz1 Pde6h Pdyn Phox2a
Pik3ap1 Pjvk Pkmyt1 Plac8 Plp2 Plscr1 Pnlip Pold1 Rpa2 Pom121l2 Pou3f4 Ppih Ppm1g Ppp1r1a Prokr2 Prop1 Ptcra Ptf1a Pym1 Rabif Rad17 Rasal3 Rfc3 Rhbdl2 Ripor3
Rnase9 Sag Rpap1 Ryr1 Samd11 Scrt2 Sema3a Serpina12 Sftpc Sh2d1b1 Shkbp1 Sigirr Slc26a8 Slc35f2 Slc7a6os Slpi Sorcs1 Sowahb Sox15 Spaca3 Spag11b Spag16 Specc1l Srd5a3 Srp14
Srsf11 Ssu72 Stk11ip Stk40 Styxl1 SULT1C3 Sult6b1 Surf4 Susd3 Syt4 Tacr3 Tapbp Tcf21 Tfap2d Tfpi Tgfb1 Tjp3 Tmco5a Tmem117 Tmem132d Tmem167 Tmem209 Tmem89 Tmprss11a Tmprss11f
Tnfrsf14 Tpbg Tspan32 Tspan6 Tstd2 Ttc7 Tut1 Txndc17 Ubash3a Usp29 Vars1 Vezf1 Vill Vpreb3 Wdr46 Xirp1 Xirp2 Xpnpep2 Yars2 Zfand2a Zfp608 Zfp661 Zfp879 ZNF688 Sp2

Gene list: superficial stratum of RtC
